Organism: Homo sapiens
Source: Harmonizome dataset DisGeNET Gene-Disease Associations
Set type: disease
Association: gene-disease associations curated from genetic association studies
Measurement: genetic association by data aggregation from genome-wide association and other genetic association studies

Genes (84):
CSF3, NFE2L2, AHSA1, MFN2, HDAC3, ATXN3, LY6E, SIRT3, POLG, EPO, TFRC, GPAA1, IFNG, TP53, TTPA, TYMS, PYCARD, CIRSR, LPA, S100A4, MAPK14, PDLIM1, SRF, POLDIP2, AGTR1,
KCNJ5, CASP3, PTGS2, SPG7, VIM, TFPI, TWNK, GLRX5, JPH3, TNNT2, SLC17A7, RNF19A, MLH1, GRAP2, TEAD1, MLH3, GABPA, KCNC3, C16orf82, ATXN2, CRTC1, PPARG, PPP2R2B, ISCU, AIMP2,
PPARGC1A, CTCFL, MAPK1, TJP2, TNNT1, APTX, COG5, HAMP, ATXN1, KIF1B, CACNA1A, HSPA9, PVALB, IFNB1, NCF2, GAA, CHMP1B, PDYN, SETX, APOA1, RNF126, PCLAF, HFE, TIMM8A, ATXN10,
CD34, FXN, CTCF, PIP5K1B, DLD, FTMT, CRK, USP7, ATN1

Gene set: Friedreich Ataxia
Xref MGI. (Human Disease Ontology, DOID_12705)
Link: https://www.disgenet.org/browser/0/1/0/C0016719
